REST_HepG2_hg19_4 (part 2 of 3)
Homo sapiens, Harmonizome dataset ENCODE Transcription Factor Binding Site Profiles

Set type: transcription factor binding site profile
Association: gene-transcription factor binding site profile associations by binding of transcription factor near transcription start site of gene in cell line
Measurement: transcription factor DNA-binding by ChIP-seq

Genes, continued:
HECTD3 HELB HELQ HELZ HEMK2 HERC1 HERC2P3 HERC4 HERC5 HERPUD1 HERPUD2 HES1 HES3 HES4 HES6 HES7 HEXA HEXA-AS1 HEXB HEXD HEXIM1 HEXIM2 HEY1 HFM1 HGD
HGS HGSNAT HHATL HHEX HIBADH HIBCH HIC1 HIC2 HIF1A HIF1AN HIGD1A HIGD2A HIKESHI HILPDA HINT1 HINT2 HINT3 HIPK1 HIPK2 HIPK3 HIRA HIRIP3 HIVEP2 HJURP HK2
HLF HM13 HMBOX1 HMBS HMCES HMGA1 HMGA2 HMGB1 HMGB2 HMGCL HMGCR HMGCS1 HMGN1 HMGN2 HMGN3 HMGN4 HMGXB3 HMGXB4 HMMR HMOX1 HMOX2 HNF1A HNF1B HNF4A HNMT
HNRNPA0 HNRNPA1 HNRNPA1L2 HNRNPA1P10 HNRNPA2B1 HNRNPA3 HNRNPAB HNRNPC HNRNPD HNRNPDL HNRNPF HNRNPH1 HNRNPH3 HNRNPK HNRNPL HNRNPLL HNRNPM HNRNPR HNRNPU HNRNPUL1 HNRNPUL2 HNRNPUL2-BSCL2 HOMER1 HOMEZ HOOK1
HOXA4 HOXD1 HP HP1BP3 HPCA HPCAL1 HPCAL4 HPD HPF1 HPN HPR HPS3 HPS4 HPS5 HPS6 HRH3 HS1BP3 HS2ST1 HS3ST2 HS3ST3B1 HS6ST1 HSBP1 HSBP1L1 HSD11B1L HSD17B10
HSD17B11 HSD17B12 HSD17B4 HSD17B7 HSD17B7P2 HSDL2 HSF1 HSF2 HSF2BP HSF4 HSP90AA1 HSP90AB1 HSP90B1 HSPA14 HSPA1L HSPA4 HSPA4L HSPA5 HSPA8 HSPA9 HSPB7 HSPB9 HSPBAP1 HSPD1 HSPE1
HSPE1-MOB4 HTR1A HTR5A HTRA2 HTT HTT-AS HUS1 HYAL3 HYCC1 HYCC2 HYOU1 IARS1 IARS2 IBA57 IBTK ICAM1 ICE2 ID1 ID2 IDE IDH1 IDH3B IDI1 IDUA IER2
IER3 IER3IP1 IER5 IER5L IFFO2 IFI30 IFIH1 IFIT1B IFNGR1 IFRD2 IFT122 IFT172 IFT38 IFT46 IFT56 IFT70A IFT74 IFT88 IGDCC3 IGF1R IGF2-AS IGF2BP1 IGF2BP2 IGF2BP3 IGF2R
IGFBP1 IGFLR1 IGHMBP2 IGSF23 IK IKBKG IKZF3 IKZF5 IL17B IL17F IL17RA IL17RB IL17RC IL17RE IL27 IL32 IL40 IL4I1 IL4R IL6ST IL7 ILF2 ILF3 ILK ILKAP
IMMP1L IMMP2L IMMT IMP3 IMP4 IMPA1 IMPDH2 INA INCA1 ING1 ING3 ING4 ING5 INHA INHBE INO80 INO80B INO80B-WBP1 INO80C INO80D INO80E INPP1 INSIG2 INSM2 INSR
INTS1 INTS10 INTS11 INTS12 INTS13 INTS14 INTS15 INTS2 INTS4 INTS5 INTS6 INTS7 INTS8 INTS9 INVS IP6K2 IPMK IPO11 IPO13 IPO4 IPO7 IPO9 IPPK IQCB1 IQCK
IQGAP2 IQSEC3 IQUB IRAK4 IREB2 IRF1 IRF2 IRF2BP2 IRF2BPL IRF3 IRF9 IRS1 IRX3 ISCA1 ISCA2 ISCU ISG20 ISM2 ISOC1 ISOC2 IST1 ISY1 ISY1-RAB43 ITCH ITFG1
ITFG2 ITGA1 ITGA2 ITGAE ITGAV ITGB1 ITGB1BP1 ITGB3BP ITGB5 ITIH1 ITIH2 ITIH3 ITM2B ITM2C ITPA ITPR1 ITPR2 ITPRID2 ITPRIPL2 ITSN2 IVD IVNS1ABP IWS1 IZUMO4 JADE1
JADE2 JAG1 JAGN1 JAK1 JAK2 JAK3 JARID2 JKAMP JMJD1C JMJD4 JMJD6 JPT1 JPX JRK JRKL JTB JUN JUNB JUND JUP KANSL1L KANSL2 KANSL3 KARS1 KAT2A
KAT5 KAT6A KAT6B KAT7 KAT8 KATNA1 KATNBL1 KATNIP KAZALD1 KBTBD2 KBTBD3 KBTBD4 KBTBD6 KBTBD7 KCMF1 KCNB1 KCNC1 KCNC2 KCNG3 KCNH4 KCNH6 KCNH7 KCNH8 KCNK12 KCNK3
KCNQ1OT1 KCNS2 KCTD10 KCTD11 KCTD13 KCTD14 KCTD16 KCTD18 KCTD2 KCTD20 KCTD21 KCTD3 KCTD5 KCTD7 KDELR2 KDF1 KDM1A KDM1B KDM3A KDM3B KDM4A KDM4C KDM4D KDM5A KDM5B
KDM5C KDM5D KDM6A KDM7A KDM8 KDSR KEAP1 KGD4 KHDC4 KHDRBS1 KHDRBS3 KHK KHNYN KIAA0232 KIAA0319L KIAA0586 KIAA0753 KIAA0825 KIAA1143 KIAA1191 KIAA1586 KIAA1958 KIAA2013 KICS2 KIDINS220
KIF11 KIF13A KIF15 KIF16B KIF18A KIF18B KIF1B KIF1C KIF20A KIF20B KIF21A KIF22 KIF24 KIF27 KIF2C KIF3B KIF5B KIF9 KIFBP KIFC2 KIN KIZ KLB KLC4 KLF10
KLF15 KLF16 KLF3 KLF5 KLF6 KLF7 KLF9 KLHDC1 KLHDC10 KLHDC2 KLHDC3 KLHDC4 KLHDC8B KLHL11 KLHL12 KLHL15 KLHL18 KLHL2 KLHL20 KLHL21 KLHL23 KLHL24 KLHL25 KLHL27 KLHL28
KLHL32 KLHL42 KLHL5 KLHL7 KLHL9 KLLN KMT2A KMT2C KMT2E KMT5A KMT5B KNL1 KNOP1 KNTC1 KPNA1 KPNA2 KPNA4 KPNA5 KPNA6 KPNB1 KPTN KRABD1 KRABD4 KRABD5 KRCC1
KRIT1 KRR1 KRT18 KRT33A KRT8 KRT86 KRTCAP2 KYAT1 KYAT3 L1CAM L2HGDH L3HYPDH LACTB2 LAMA5 LAMB1 LAMB2 LAMC1 LAMP1 LAMP5 LAMTOR1 LAMTOR2 LAMTOR3 LAMTOR5 LANCL1 LANCL2
LAP3 LAPTM4A LAPTM4B LARP1B LARP4 LARP7 LARS1 LAS1L LASP1 LATS1 LBX2 LCA5 LCAT LCK LCLAT1 LCMT1 LCMT2 LCORL LDAH LDHA LDHD LDLR LEAP2 LEMD2 LEMD3
LENG8 LEO1 LEPR LEPROT LETM1 LETMD1 LGALS3BP LGALS8-AS1 LGI4 LGMN LGR4 LGR5 LHFPL4 LHFPL5 LHX3 LIAS LIG1 LIG3 LIG4 LIMA1 LIMD2 LIME1 LIMK2 LIMS1 LIN28A
LIN28B LIN37 LIN54 LIN7A LIN7C LIN9 LINC00111 LINC00115 LINC00235 LINC00240 LINC00261 LINC00273 LINC00313 LINC00324 LINC00467 LINC00471 LINC00485 LINC00526 LINC00862 LINC01011 LINC01465 LINC01547 LINC02875 LINC02897 LIPA
LIPG LIPT1 LLGL2 LLPH LMAN1 LMAN2L LMBR1 LMBRD1 LMBRD2 LMCD1 LMF2 LMNA LMNB1 LMNTD2 LMO4 LMTK1 LMTK2 LNP1 LNPEP LNPK LOC100128164 LOC100129046 LOC100129361 LOC100129518 LOC100129917
LOC100130451 LOC100130691 LOC100131564 LOC100131655 LOC100131691 LOC100132215 LOC100132352 LOC100132356 LOC100133091 LOC100134868 LOC100268168 LOC100272217 LOC100286922 LOC100287015 LOC100287944 LOC100288069 LOC100288181 LOC100288842 LOC100288846 LOC100288911 LOC100289230 LOC100289361 LOC100289495 LOC100289511 LOC100294362
LOC100499194 LOC100506023 LOC100506083 LOC100506207 LOC100506368 LOC100506469 LOC100506713 LOC100506746 LOC100506804 LOC100506844 LOC100507053 LOC100507217 LOC100507250 LOC100507462 LOC100507501 LOC100507557 LOC100507564 LOC100507634 LOC100630918 LOC143666 LOC145783 LOC145837 LOC148413 LOC148709 LOC150776
LOC200726 LOC220729 LOC256880 LOC257396 LOC283922 LOC285074 LOC286059 LOC286190 LOC339803 LOC339874 LOC344967 LOC374443 LOC389765 LOC391322 LOC400548 LOC400927 LOC439994 LOC440600 LOC441242 LOC642236 LOC642361 LOC642846 LOC643339 LOC643770 LOC644656
LOC644961 LOC645166 LOC645513 LOC646626 LOC646762 LOC646903 LOC648987 LOC652276 LOC654342 LOC728323 LOC728392 LOC728613 LOC728730 LOC728743 LOC729911 LOC729970 LOC730101 LOC730102 LOC81691 LOC93622 LOH12CR2 LONP1 LONP2 LONRF1 LONRF3
LPCAT3 LPIN2 LPP LPP-AS2 LPXN LRBA LRCH3 LRCH4 LRIF1 LRIG1 LRIG3 LRIT2 LRP1 LRP10 LRP11 LRP12 LRP6 LRPAP1 LRPPRC LRR1 LRRC1 LRRC27 LRRC37A3 LRRC40 LRRC41
LRRC45 LRRC46 LRRC47 LRRC57 LRRC58 LRRC59 LRRC61 LRRC75B LRRC8A LRRC8B LRRC8D LRRFIP2 LRRIQ3 LRSAM1 LRWD1 LSG1 LSM1 LSM10 LSM11 LSM12 LSM14A LSM14B LSM3 LSM5 LSM6
LSM7 LSR LTA4H LTAP1 LTO1 LTV1 LUC7L2 LUC7L3 LURAP1L LUZP1 LYAR LYNX1 LYPLAL1 LYRM1 LYRM4 LYRM7 LYSMD1 LYSMD3 LYSMD4 LYZ LZIC LZTR1 LZTS2 LZTS3 M6PR
MACROD1 MACROH2A1 MAD1L1 MAD2L1 MAD2L1BP MADD MAF1 MAFG MAFG-AS1 MAGED4 MAGEF1 MAGI1 MAGI2 MAGI2-AS3 MAGI3 MAGOH MAGOHB MAGT1 MAIP1 MAK16 MALAT1 MALSU1 MALT1 MAML1 MAMSTR
MAN1A1 MAN1A2 MAN1B1 MAN2A1 MAN2C1 MANBAL MANEA MANEAL MANF MAP1B MAP1LC3B MAP2K1 MAP2K2 MAP2K3 MAP2K4 MAP2K7 MAP3K1 MAP3K10 MAP3K11 MAP3K12 MAP3K13 MAP3K3 MAP3K4 MAP3K7 MAP3K8
MAP4 MAP4K1 MAP4K3 MAP4K4 MAPDA MAPK1 MAPK11 MAPK14 MAPK1IP1L MAPK3 MAPK6 MAPK7 MAPK8IP1 MAPK8IP2 MAPK8IP3 MAPKAP1 MAPKAPK3 MAPKAPK5 MAPKAPK5-AS1 MAPRE1 MAPT MARCHF11 MARCHF3 MARCHF4 MARCHF5
MARCHF6 MARCHF7 MARCHF8 MARCHF9 MARCKS MARCKSL1 MARF1 MARS2 MARVELD2 MASP1 MASTL MAT1A MAT2A MATCAP1 MATN3 MATR3 MAU2 MAVS MAX MAZ MBD1 MBD2 MBD3 MBD4 MBD5
MBD6 MBIP MBLAC1 MBLAC2 MBNL1 MBNL2 MBNL3 MBOAT7 MBTD1 MBTPS1 MBTPS2 MC1R MCCC1 MCCC2 MCEE MCL1 MCM2 MCM3 MCM3AP MCM4 MCM7 MCM8 MCMBP MCOLN1 MCPH1
MCRIP1 MCRIP2 MCRS1 MCTS2 MCU MDC1 MDH1 MDH1B MDH2 MDM2 MDM4 MDN1 MDP1 MEA1 MED1 MED10 MED11 MED13 MED15 MED17 MED19 MED20 MED22 MED23 MED24
MED26 MED28 MED29 MED31 MED4 MED6 MED7 MED8 MED9 MEF2A MEFV MEGF8 MEIG1 MEIS1 MEIS2 MEIS3P1 MEMO1 MEPCE MERTK MESD MET METAP1 METAP1D METAP2 METTL1
METTL13 METTL14 METTL15 METTL16 METTL17 METTL18 METTL21A METTL23 METTL25 METTL26 METTL2A METTL2B METTL3 METTL5 METTL6 METTL8 METTL9 MEX3B MEX3C MFAP1 MFAP3 MFAP3L MFN1 MFSD1 MFSD11
MFSD8 MGAT1 MGAT2 MGAT4A MGAT5B MGC12916 MGME1 MGST1 MGST2 MGST3 MIA2 MIA3 MIB1 MICOS10 MICOS10-NBL1 MICOS13 MICU1 MICU2 MICU3 MID1IP1 MIDEAS MIDN MIER1 MIER2 MIF
MIMS1 MIMS2 MIMT1 MINDY1 MINDY2 MINDY3 MINPP1 MIOS MIPOL1 MIR1185-1 MIR1224 MIR1227 MIR124-2 MIR124-3 MIR1253 MIR1257 MIR1281 MIR1282 MIR1292 MIR132 MIR133B MIR143 MIR145 MIR146B MIR148A
MIR153-1 MIR1538 MIR1539 MIR17 MIR17HG MIR181A2HG MIR184 MIR18A MIR1908 MIR191 MIR1915 MIR1915HG MIR19A MIR20A MIR21 MIR212 MIR219A2 MIR219B MIR22 MIR2277 MIR22HG MIR26B MIR300 MIR30C1 MIR3124
MIR3142 MIR3148 MIR3153 MIR3175 MIR3180-1 MIR3180-2 MIR3180-3 MIR3180-4 MIR3180-5 MIR3184 MIR3188 MIR3189 MIR3190 MIR3191 MIR3193 MIR320A MIR3610 MIR3615 MIR3616 MIR3648-1 MIR3649 MIR3650 MIR3651 MIR3652 MIR3655
MIR3656 MIR3661 MIR3675 MIR3678 MIR3684 MIR3687-1 MIR375 MIR376A1 MIR376A2 MIR376B MIR376C MIR378D2 MIR3912 MIR3913-1 MIR3913-2 MIR3917 MIR3928 MIR3939 MIR423 MIR425 MIR4257 MIR4258 MIR4426 MIR4429 MIR4434
MIR4437 MIR4449 MIR4453 MIR4453HG MIR4461 MIR4466 MIR4470 MIR4485 MIR4516 MIR4519 MIR4521 MIR4522 MIR4523 MIR4530 MIR4638 MIR4651 MIR4665 MIR4672 MIR4678 MIR4687 MIR4690 MIR4707 MIR4716 MIR4727 MIR4729
MIR4733 MIR4734 MIR4738 MIR4741 MIR4754 MIR4757 MIR4781 MIR4784 MIR4792 MIR4795 MIR484 MIR564 MIR618 MIR632 MIR636 MIR639 MIR654 MIR659 MIR663A MIR663B MIR7-3 MIR7-3HG MIR760 MIR762 MIR933
MIRLET7I MIS12 MIS18A MIS18BP1 MISO1 MISP MITD1 MIX23 MKKS MKNK2 MKRN1 MKRN2 MKS1 MLEC MLH1 MLH3 MLKL MLLT10 MLLT6 MLST8 MLX MLXIP MLXIPL MMAA MMAB
MMADHC MMD MMP11 MMP15 MMP24 MMS19 MMUT MNAT1 MNMIP1 MNT MNX1 MOB1A MOB1B MOB3A MOB4 MOCOS MOCS2 MOCS3 MOGAT1 MOGAT3 MOGS MON1B MON2 MORC3 MORF4L2
MORN2 MOSMO MOSPD3 MPC1 MPC2 MPDU1 MPG MPHOSPH10 MPHOSPH6 MPLKIP MPND MPST MPV17 MPV17L MPZL1 MRE11 MRFAP1 MRFAP1L1 MRGBP MRM2 MRM3 MRNIP MROH8 MRPL1 MRPL10
MRPL11 MRPL12 MRPL13 MRPL14 MRPL15 MRPL16 MRPL17 MRPL18 MRPL19 MRPL2 MRPL20 MRPL21 MRPL22 MRPL23 MRPL23-AS1 MRPL24 MRPL27 MRPL3 MRPL30 MRPL32 MRPL33 MRPL35 MRPL36 MRPL37 MRPL38
MRPL39 MRPL4 MRPL40 MRPL42 MRPL43 MRPL44 MRPL45 MRPL45P2 MRPL46 MRPL47 MRPL48 MRPL49 MRPL50 MRPL51 MRPL52 MRPL53 MRPL55 MRPL57 MRPL58 MRPL9 MRPS10 MRPS11 MRPS12 MRPS14 MRPS15
MRPS16 MRPS17 MRPS18A MRPS18C MRPS22 MRPS23 MRPS24 MRPS25 MRPS26 MRPS27 MRPS28 MRPS30 MRPS31 MRPS33 MRPS34 MRPS35 MRPS5 MRPS6 MRPS7 MRPS9 MRRF MRS2 MRTFA MRTO4 MSANTD2
MSH2 MSH6 MSL1 MSL2 MSMO1 MSRB1 MSRB2 MST1 MST1L MST1P2 MSTO1 MSTO2P MSX1 MT1DP MT1E MT2A MTAP MTARC1 MTARC2 MTBP MTCH1 MTCH2 MTCL3 MTCP1 MTDH
MTERF1 MTERF3 MTERF4 MTF2 MTFP1 MTFR2 MTG1 MTG2 MTHFD1 MTHFD1L MTHFD2 MTHFD2L MTHFR MTHFS MTHFSD MTIF2 MTIF3 MTMR10 MTMR12 MTMR14 MTMR2 MTMR3 MTMR4 MTMR9 MTNAP1
MTO1 MTOR MTPAP MTR MTRES1 MTREX MTRF1L MTRFR MTRNR2L1 MTRNR2L2 MTRNR2L8 MTRR MTSS1 MTTP MTUS1 MTX1 MTX2 MTX3 MUL1 MUS81 MUTYH MVD MVK MX2 MXD1
MYADM MYBBP1A MYBL1 MYC MYCBP2 MYD88 MYDGF MYG1 MYH7B MYH9 MYL12A MYL12B MYL6 MYL6B MYLIP MYLK-AS1 MYNN MYO18A MYO19 MYO1A MYO1B MYO6 MYO7A MYO9A MYO9B
MYORG MYRF-AS1 MYRIP MYSM1 MZT1 MZT2A MZT2B N4BP1 N4BP2 N4BP2L1 NAA15 NAA16 NAA20 NAA35 NAA38 NAA40 NAA50 NAA80 NAAA NAALAD2 NAB1 NAB2 NABP1 NABP2 NACA
NACC1 NADK2 NAE1 NAF1 NAGK NAGLU NAGPA NALF2 NAMPT NANP NANS NAP1L1 NAPA NAPB NAPEPLD NAPG NARF NARS1 NARS2 NASP NAT10 NAT8B NAT9 NBAS NBEAL1
NBEAL2 NBN NBPF1 NBR1 NBR2 NCAPD2 NCAPD3 NCAPG NCAPG2 NCAPH NCAPH2 NCBP1 NCBP2 NCBP3 NCDN NCEH1 NCK1 NCKAP1 NCKAP5L NCOA2 NCOA3 NCOA4 NCOA5 NCOA7 NCOR1
NCSTN NDE1 NDFIP2 NDRG1 NDRG2 NDST2 NDUFA1 NDUFA10 NDUFA11 NDUFA12 NDUFA13 NDUFA2 NDUFA3 NDUFA5 NDUFA7 NDUFA9 NDUFAB1 NDUFAF1 NDUFAF2 NDUFAF3 NDUFAF4 NDUFAF5 NDUFAF6 NDUFAF7 NDUFB1
NDUFB10 NDUFB11 NDUFB2 NDUFB3 NDUFB4 NDUFB5 NDUFB6 NDUFB7 NDUFB9 NDUFC1 NDUFC2 NDUFC2-KCTD14 NDUFS1 NDUFS3 NDUFS4 NDUFS5 NDUFS6 NDUFS7 NDUFV1 NDUFV2 NEAT1 NECAB3 NECAP1 NECAP2 NECTIN2
NECTIN3 NECTIN3-AS1 NEDD1 NEDD8 NEDD8-MDP1 NEFH NEFM NEIL2 NEIL3 NEK1 NEK11 NEK2 NEK4 NEK6 NEK7 NEK8 NEK9 NELFA NELFB NELFCD NEMF NEMP2 NENF NEU1 NEU4
NEURL2 NEURL4 NEUROD4 NF1 NF2 NFAT5 NFATC2IP NFATC3 NFE2L1 NFE2L2 NFIA NFIL3 NFKB1 NFKB2 NFKBIA NFKBIE NFKBIL1 NFKBIZ NFS1 NFU1 NFX1 NFXL1 NFYA NFYB NFYC
NGDN NGEF NGLY1 NGRN NHEJ1 NHERF1 NHLRC1 NHLRC2 NHLRC3 NHP2 NHSL1 NID1 NIF3L1 NIFK NIM1K NINJ1 NINL NIP7 NIPA2 NIPAL1 NIPAL2 NIPBL NIPSNAP1 NIPSNAP2 NISCH
NIT1 NIT2 NKAP NKD1 NKIRAS1 NKIRAS2 NKTR NLE1 NLRC4 NLRP6 NMBR NMD3 NME1 NME1-NME2 NME2 NME3 NME6 NMNAT1 NMNAT2 NMRAL1 NMRAL2P NMS NMT1 NMT2 NNT
NOA1 NOAZFP NOB1 NOC3L NOC4L NOCT NOL10 NOL11 NOL3 NOL6 NOL7 NOL9 NOLC1 NOM1 NOMO1 NOMO2 NOMO3 NONO NOP14 NOP14-AS1 NOP16 NOP2 NOP53 NOP56 NOP58
NOP9 NOSIP NOTCH2 NOTCH2NLA NOTUM NOXA1 NPAS4 NPAT NPC1 NPC1L1 NPC2 NPDC1 NPEPPS NPHP3 NPHP3-ACAD11 NPHP3-AS1 NPLOC4 NPM1 NPM2 NPPA NPPB NPRL2 NPRL3 NPTN NPTXR
NQO1 NQO2 NR0B2 NR1D1 NR1D2 NR1H2 NR1H3 NR1H4 NR2C1 NR2F1 NR2F6 NR3C2 NR6A1 NRARP NRAS NRBF2 NRBP1 NRDC NRDE2 NRF1 NRIP1 NRSN1 NRSN2 NRXN1 NSA2
NSDHL NSF NSFL1C NSG2 NSL1 NSMAF NSMCE1 NSMCE2 NSMCE4A NSRP1 NSUN2 NSUN3 NSUN4 NSUN5 NSUN5P1 NSUN5P2 NSUN6 NT5C NT5C2 NT5C3A NT5DC1 NT5DC2 NT5DC3 NT5E NTAQ1
NTPCR NTSR2 NUBP1 NUBPL NUCKS1 NUCLEOLIN NUDC NUDCD1 NUDCD2 NUDCD3 NUDT1 NUDT15 NUDT16 NUDT18 NUDT19 NUDT2 NUDT21 NUDT3 NUDT4 NUDT4B NUDT5 NUDT6 NUDT7 NUDT9 NUF2
NUFIP1 NUFIP2 NUMB NUP107 NUP133 NUP153 NUP155 NUP160 NUP188 NUP214 NUP35 NUP37 NUP42 NUP43 NUP54 NUP62 NUP85 NUP88 NUP93 NUS1 NUTF2 NVL NXF1 NXPH1 NXT1
NYAP2 OARD1 OAT OAZ1 OAZ2 OAZ3 OBI1 OBSL1 OCEL1 OCIAD1 OCLN ODAD3 ODAD4 ODC1 ODR4 OGA OGDH OGDHL OGFOD1 OGFOD2 OGFOD3 OGFR OGT OIP5-AS1 OLA1
OLFM3 OLMALINC ONECUT1 ONECUT2 OPA1 OPA3 OPN3 OPRM1 OR1E1 OR1E2 OR1I1 OR2Z1 ORAI1 ORAI3 ORC1 ORC2 ORC3 ORC4 ORC5 ORC6 ORM1 ORM2 ORMDL1 ORMDL2 ORMDL3
OS9 OSBPL11 OSBPL6 OSBPL8 OSCAR OSER1 OSGEP OSGEPL1 OSGIN1 OSGIN2 OST4 OSTC OSTM1 OTOP3 OTUB1 OTUD6B OTUD7B OTULIN OTX1 OVCA2 OXA1L OXLD1 OXNAD1 OXSM OXSR1
P2RX4 P2RX5 P2RX5-TAX1BP3 P2RX6 P3H1 P3H3 P3H4 P4HA1 P4HA2 P4HB PA2G4 PAAF1 PABIR1 PABPC1 PABPC1L PABPC4 PABPN1 PACRG PACSIN2 PACSIN3 PAF1 PAFAH1B2 PAFAH2 PAGR1 PAH
PAICS PAIP1 PAIP2 PAK1IP1 PAK2 PAK4 PALB2 PALMD PALS1 PAN2 PANK1 PANK2 PANK3 PANX1 PANX3 PAOX PAPOLA PAPSS1 PAQR4 PAQR8 PARD6A PARD6B PARG PARK7 PARL
PARN PARP14 PARP2 PARP3 PARP4 PARP9 PARPBP PASK PATL1 PATZ1 PAWR PAXBP1 PAXBP1-AS1 PAXIP1 PBDC1 PBLD PBRM1 PBX2 PC PCBD2 PCBP1 PCBP1-AS1 PCBP2 PCCA PCCB
PCDH8 PCDHGA4 PCED1A PCF11 PCGF1 PCGF2 PCGF5 PCID2 PCIF1 PCK1 PCK2 PCLO PCM1 PCMT1 PCMTD1 PCMTD2 PCNA PCNA-AS1 PCNP PCNX3 PCNX4 PCSK1 PCSK1N PCSK2 PCSK4
PCSK6 PCSK9 PCTP PCYOX1 PCYT1A PCYT2 PDAP1 PDCD10 PDCD11 PDCD2 PDCD5 PDCD6 PDCD6IP PDCD7 PDCL PDCL3 PDE12 PDE2A PDE4A PDE6D PDE7A PDE8A PDF PDHA1 PDHB
PDHX PDIA3 PDIA4 PDIA5 PDIA6 PDIK1L PDK1 PDLIM1 PDLIM2 PDLIM5 PDLIM7 PDP1 PDP2 PDPR PDRG1 PDS5A PDS5B PDSS1 PDSS2 PDXDC1 PDXDC2P-NPIPB14P PDXP PDZD8 PEBP1 PECR
PEDS1 PEDS1-UBE2V1 PEG10 PEG3 PELI1 PELO PELP1 PEMT PENK PEPD PER2 PER3 PERP PET100 PET117 PEX1 PEX10 PEX11A PEX12 PEX13 PEX14 PEX19 PEX2 PEX3 PEX39
PEX5L PEX6 PFAS PFDN2 PFDN4 PFDN5 PFKFB2 PFKFB4 PFKM PFN1 PFN2 PFN4 PGAM1 PGAP1 PGAP3 PGBD1 PGBD2 PGBD4 PGD PGF PGGT1B PGK1 PGLS PGM3 PGP
PGPEP1 PGRMC1 PGRMC2 PGS1 PHACTR4 PHAF1 PHAX PHB2 PHC3 PHETA1 PHF10 PHF12 PHF14 PHF20 PHF23 PHF5A PHF7 PHIP PHKB PHKG2 PHLDA1 PHLDA3 PHLPP1 PHOSPHO2 PHOSPHO2-KLHL23
PHPT1 PHRF1 PHTF1 PHTF2 PHYH PHYHIPL PI4K2B PIAS1 PIAS3 PIAS4 PIBF1 PICALM PIGB PIGC PIGF PIGG PIGH PIGK PIGL PIGM PIGO PIGP PIGT PIGU PIGW
PIGX PIGY PIH1D1 PIK3C3 PIK3R1 PIK3R3 PIKFYVE PILRB PIM1 PIM2 PIM3 PIP4K2B PIP4K2C PIP4P1 PIP4P2 PIP5K1A PITHD1 PITX2 PIWIL2 PJA2 PJVK PKD1 PKIB PKIG PKLR
PKM PKMYT1 PKN2 PKP2 PKP4 PLA2G4C PLAA PLAC8 PLAG1 PLAGL2 PLBD2 PLCG1 PLCXD1 PLD1 PLEKHA3 PLEKHA7 PLEKHA8 PLEKHA8P1 PLEKHB2 PLEKHF1 PLEKHF2 PLEKHG2 PLEKHG6 PLEKHH3 PLEKHJ1
PLEKHM1P1 PLEKHM3 PLGLA PLGRKT PLIN1 PLIN2 PLK1 PLK2 PLK3 PLK4 PLLP PLOD2 PLOD3 PLPBP PLPP3 PLPP6 PLPPR1 PLS1 PLSCR1 PLSCR5 PLXNB1 PM20D2 PMF1 PMF1-BGLAP PML
PMM2 PMPCA PMS1 PMS2 PMS2P1 PMS2P2 PMS2P3 PMS2P4 PMS2P5 PMVK PNISR PNKD PNKP PNMA2 PNN PNO1 PNP PNPLA2 PNPLA8 PNPO PNPT1 PNRC1 PNRC2 POC1A POC1B
POC1B-GALNT4 POC5 PODNL1 PODXL2 POFUT1 POFUT3 POGK POGLUT1 POGLUT2 POGLUT3 POLA2 POLB POLDIP2 POLDIP3 POLE POLE3 POLE4 POLG POLG2 POLH POLI POLK POLL POLM POLR1A
POLR1B POLR1C POLR1E POLR1F POLR1H POLR2A POLR2B POLR2C POLR2D POLR2E POLR2H POLR2I POLR2J POLR2J2 POLR2J3 POLR2J4 POLR2K POLR2L POLR2M POLR3A POLR3B POLR3C POLR3D POLR3E POLR3F
POLR3G POLRMT POM121 POM121C POMGNT1 POMK POMP POMT1 POMT2 POMZP3 PON2 PON3 POP1 POP4 POP5 POP7 POR POU2AF3 POU2F1 POU3F1 POU4F1 POU4F2 POU4F3 PPA1 PPA2
PPAN PPAN-P2RY11 PPARGC1A PPAT PPCDC PPCS PPFIA3 PPFIBP1 PPHLN1 PPIA PPIB PPID PPIF PPIG PPIH PPIL1 PPIL2 PPIL3 PPIL4 PPM1B PPM1D PPM1E PPM1G PPM1H PPM1L
PPM1N PPME1 PPP1CB PPP1CC PPP1R12A PPP1R14B PPP1R15A PPP1R15B PPP1R2 PPP1R21 PPP1R27 PPP1R35 PPP1R3C PPP1R3D PPP1R3E PPP1R7 PPP1R8 PPP1R9A PPP2CA PPP2CB PPP2R1A PPP2R1B PPP2R2A PPP2R3C PPP2R5A
PPP2R5D PPP2R5E PPP3CA PPP3CA-DT PPP3CB PPP3CC PPP3R1 PPP4C PPP4R2 PPP4R3A PPP4R3B PPP6C PPP6R1 PPP6R3 PPRC1 PPWD1 PRADC1 PRCC PRCP PRDM10 PRDM10-DT PRDX1 PRDX2 PRDX3 PRDX4
PRDX5 PRDX6 PREB PRELID1 PRELID2 PREP PREPL PRG3 PRH1-PRR4 PRICKLE3 PRICKLE4 PRIM1 PRIM2 PRIMPOL PRKAA1 PRKAB2 PRKAG1 PRKAR1A PRKAR1B PRKCA PRKCD PRKCI PRKCQ PRKCSH PRKDC
PRKN PRKRA PRLHR PRM1 PRMT1 PRMT2 PRMT2IP PRMT3 PRMT5 PRMT6 PRMT7 PRMT8 PRMT9 PRNP PROC PROCA1 PRODH2 PRORP PRORSD1P PROS1 PROSER1 PROX1 PRP4K PRPF19 PRPF3
PRPF31 PRPF38A PRPF38B PRPF39 PRPF4 PRPF40A PRPF6 PRPSAP1 PRPSAP2 PRR11 PRR12 PRR13 PRR14L PRR35 PRRC1 PRRC2C PRRG2 PRRT1 PRSS45P PRTG PRUNE1 PRUNE2 PRXL2A PRXL2B PSAP
PSAT1 PSCA PSD PSD4 PSEN1 PSIP1 PSMA2 PSMA3 PSMA3-AS1 PSMA4 PSMA5 PSMA6 PSMB1 PSMB10 PSMB3 PSMB4 PSMB5 PSMB6 PSMB7 PSMC1 PSMC2 PSMC3 PSMC3IP PSMC4 PSMC5
PSMD1 PSMD12 PSMD14 PSMD2 PSMD3 PSMD5 PSMD6 PSMD7 PSMD8 PSMD9 PSME1 PSME2 PSME3 PSME3IP1 PSME4 PSMG3 PSMG4 PSPC1 PSPH PSRC1 PSTK PTAR1 PTBP1 PTBP3 PTCD1
PTCD2 PTCD3 PTDSS1 PTEN PTGES3 PTGR2 PTK2 PTK2B PTMA PTMS PTP4A1 PTPA PTPN1 PTPN11 PTPN12 PTPN18 PTPN2 PTPN23 PTPN4 PTPRG PTPRH PTPRK PTPRN PTPRN2 PTPRO
PTPRR PTPRS PTRH2 PTRHD1 PTS PTTG1IP PUF60 PUM1 PUM3 PURA PURB PURG PUS1 PUS10 PUS3 PUS7 PUS7L PVALEF PVR PWP1 PWWP2A PXDC1 PXMP2 PXT1 PYCR2
PYGB PYGL PYGO2 PYM1 PYROXD1 PYROXD2 QARS QDPR QKI QNG1 QPCTL QPRT QRICH1 QSER1 QSOX1 QSOX2 QTGAL QTMAN QTRT1 R3HCC1 R3HCC1L R3HDM1 RAB10 RAB11A RAB11FIP1
RAB11FIP2 RAB11FIP4 RAB14 RAB17 RAB18 RAB1A RAB20 RAB21 RAB23 RAB24 RAB28 RAB2A RAB2B RAB30 RAB32 RAB33B RAB34 RAB35 RAB37 RAB39A RAB3C RAB3GAP2 RAB42 RAB4B RAB4B-EGLN2
RAB5A RAB5B RAB5C RAB5IF RAB6A RAB7A RAB8A RABEP1 RABEP2 RABEPK RABGAP1 RABGAP1L RABGEF1 RABGGTA RABGGTB RABIF RABL2A RABL2B RABL3 RABL6 RAC1 RACK1 RAD1 RAD17 RAD18
RAD21 RAD21-AS1 RAD23A RAD23B RAD50 RAD51 RAD51C RAD52 RAD9A RAD9B RAE1 RAF1 RAI14 RALA RALBP1 RALGAPA1 RALGAPA2 RALGAPB RALY RAMP2 RANBP1 RANBP10 RANBP2 RANBP3 RANBP6
